Organism: Homo sapiens
Source: Harmonizome dataset Hub Proteins Protein-Protein Interactions
Set type: hub protein
Association: protein-hub protein associations from aggregated protein-protein interaction data
Measurement: association by data aggregation

Genes (106):
- AASDHPPT (aminoadipate-semialdehyde dehydrogenase-phosphopantetheinyl transferase)
- ABCC8 (ATP binding cassette subfamily C member 8)
- ACSL5 (acyl-CoA synthetase long chain family member 5)
- AIM2 (absent in melanoma 2)
- ANAPC11 (anaphase promoting complex subunit 11)
- APPBP2 (amyloid beta precursor protein binding protein 2)
- ARPC1A (actin related protein 2/3 complex subunit 1A)
- AVL9 (AVL9 cell migration associated)
- BUD13 (BUD13 spliceosome associated protein)
- BYSL (bystin like)
- CD1A (CD1a molecule)
- CDC34 (cell division cycle 34, ubiquitin conjugating enzyme)
- CDC73 (cell division cycle 73)
- COG7 (component of oligomeric golgi complex 7)
- CPA1 (carboxypeptidase A1)
- CTH (cystathionine gamma-lyase)
- CWC27 (CWC27 spliceosome associated cyclophilin)
- DIS3 (DIS3 exosome endoribonuclease and 3'-5' exoribonuclease)
- DNA2 (DNA replication helicase/nuclease 2)
- DPH1 (diphthamide biosynthesis 1)
- DPH2 (diphthamide biosynthesis 2)
- DPH3 (diphthamide biosynthesis 3)
- DSN1 (DSN1 component of MIS12 kinetochore complex)
- ECI2 (enoyl-CoA delta isomerase 2)
- EDC3 (enhancer of mRNA decapping 3)
- EIF3A (eukaryotic translation initiation factor 3 subunit A)
- EIF3B (eukaryotic translation initiation factor 3 subunit B)
- ELAC2 (elaC ribonuclease Z 2)
- ENG (endoglin)
- ENO1 (enolase 1)
- EXOSC1 (exosome component 1)
- EXOSC4 (exosome component 4)
- EXOSC9 (exosome component 9)
- FOSL1 (FOS like 1, AP-1 transcription factor subunit)
- GAR1 (GAR1 ribonucleoprotein)
- GDE1 (glycerophosphodiester phosphodiesterase 1)
- GDF6 (growth differentiation factor 6)
- GFM1 (G elongation factor mitochondrial 1)
- GINS2 (GINS complex subunit 2)
- HEATR1 (HEAT repeat containing 1)
- HPSE (heparanase)
- HSPBP1 (HSPA (Hsp70) binding protein 1)
- KCNH7 (potassium voltage-gated channel subfamily H member 7)
- LSG1 (large 60S subunit nuclear export GTPase 1)
- LSM3 (LSM3 homolog, U6 small nuclear RNA and mRNA degradation associated)
- LSM5 (LSM5 homolog, U6 small nuclear RNA and mRNA degradation associated)
- MAP2K1 (mitogen-activated protein kinase kinase 1)
- MDH1 (malate dehydrogenase 1)
- MMP3 (matrix metallopeptidase 3)
- MSS51 (MSS51 mitochondrial translational activator)
- MTFMT (mitochondrial methionyl-tRNA formyltransferase)
- NAA25 (N-alpha-acetyltransferase 25, NatB auxiliary subunit)
- NABP1 (nucleic acid binding protein 1)
- NAT1 (N-acetyltransferase 1)
- NCBP1 (nuclear cap binding protein subunit 1)
- NCBP2 (nuclear cap binding protein subunit 2)
- NHP2 (NHP2 ribonucleoprotein)
- NLRP2 (NLR family pyrin domain containing 2)
- NSMCE2 (NSE2 SUMO ligase component of SMC5/6 complex)
- NSMCE3 (NSE3 component of SMC5/6 complex)
- NUP133 (nucleoporin 133)
- OGG1 (8-oxoguanine DNA glycosylase)
- ORC6 (origin recognition complex subunit 6)
- OSGEP (O-sialoglycoprotein endopeptidase)
- PAN3 (poly(A) specific ribonuclease subunit PAN3)
- PDSS1 (decaprenyl diphosphate synthase subunit 1)
- PFKM (phosphofructokinase, muscle)
- POLR2A (RNA polymerase II subunit A)
- POLR2I (RNA polymerase II subunit I)
- POLR2J (RNA polymerase II subunit J)
- POLR2L (RNA polymerase II, I and III subunit L)
- PPAN (peter pan homolog)
- PPIP5K1 (diphosphoinositol pentakisphosphate kinase 1)
- PTK2B (protein tyrosine kinase 2 beta)
- PUM3 (pumilio RNA binding family member 3)
- PWP1 (PWP1 homolog, endonuclein)
- PYCR1 (pyrroline-5-carboxylate reductase 1)
- RAD1 (RAD1 checkpoint DNA exonuclease)
- RNF20 (ring finger protein 20)
- RO60 (Ro60, Y RNA binding protein)
- RPLP0 (ribosomal protein lateral stalk subunit P0)
- RPN1 (ribophorin I)
- SACM1L (SAC1 like phosphatidylinositide phosphatase)
- SEM1 (SEM1 26S proteasome subunit)
- SNRNP200 (small nuclear ribonucleoprotein U5 subunit 200)
- SPSB1 (splA/ryanodine receptor domain and SOCS box containing 1)
- SRCAP (Snf2 related CREBBP activator protein)
- SYCP3 (synaptonemal complex protein 3)
- TAF8 (TATA-box binding protein associated factor 8)
- TAP2 (transporter 2, ATP binding cassette subfamily B member)
- TARBP1 (tRNA guanosine 2 -O-methyltransferase TARBP1)
- TCERG1 (transcription elongation regulator 1)
- TDP1 (tyrosyl-DNA phosphodiesterase 1)
- THOC2 (THO complex subunit 2)
- TIMM44 (translocase of inner mitochondrial membrane 44)
- TOP1 (DNA topoisomerase I)
- TOP2A (DNA topoisomerase II alpha)
- TRIM21 (tripartite motif containing 21)
- TRMT44 (tRNA methyltransferase 44 homolog)
- TTI2 (TELO2 interacting protein 2)
- TYR (tyrosinase)
- TYW1 (tRNA-yW synthesizing protein 1 homolog)
- UBE4B (ubiquitination factor E4B)
- UBR1 (ubiquitin protein ligase E3 component n-recognin 1)
- USP18 (ubiquitin specific peptidase 18)
- UTP4 (UTP4 small subunit processome component)

Gene set: AQP9
aquaporin 9. The aquaporins are a family of water-selective membrane channels. The protein encoded by this gene allows passage of a wide variety of noncharged solutes. It stimulates urea transport and osmotic water permeability; there are contradicting reports about its role in providing glycerol permeability. The encoded protein may also play a role in specialized leukocyte functions such as immunological response and bactericidal activity. [provided by RefSeq, Jul 2008] (NCBI Entrez Gene Database, 366)
Link: http://www.ncbi.nlm.nih.gov/gene/366
